# CPNE3

Organism: Homo sapiens
Source: miEAA, miRTarBase mature

microRNAs (7):
- hsa-miR-582-3p
- hsa-miR-133b
- hsa-miR-548c-3p
- hsa-miR-124-3p
- hsa-miR-1245b-3p
- hsa-miR-451a
- hsa-miR-4774-5p
